GO term: fast, calcium ion-dependent exocytosis of neurotransmitter
Species: Macaca mulatta
Database: Gene Ontology annotations
Description: The fast, initial phase of calcium ion-induced neurotransmitter release, via exocytosis, into the synaptic cleft. This depends on low affinity calcium sensors and typically begins a fraction of a millisecond after Ca2+ influx, and decays rapidly (1-10ms) with a decay constant of around 5-10ms. The underlying molecular mechanisms of this process are distinct from those of the later, slow phase of release.
Identifier: GO:0098746
Synonyms: synchronous, calcium ion-dependent exocytosis of neurotransmitter
Parent terms: is a calcium ion-regulated exocytosis of neurotransmitter
Aspect: biological process
Evidence codes: IEA electronic annotation

Genes annotated directly (1):
- SYT1 (synaptotagmin 1): involved in, IEA
